Phenotype: increased circulating aspartate transaminase level
Species: Mus musculus
Database: Mouse Genome Informatics, Mammalian Phenotype annotations of single-gene genotypes
Description: greater than normal concentration in the blood of this enzyme, which catalyzes the reversible transfer of an amine group from l-glutamic acid to oxaloacetic acid, forming alpha-ketoglutaric acid and l-aspartic acid; aids in diagnosis of viral hepatitis and myocardial infarction
Identifier: MP:0005343
Synonyms: elevated circulating AAT level; elevated circulating ASAT level; elevated circulating aspartate transaminase level; elevated circulating serum glutamic oxaloacetic transaminase level; elevated circulating SGOT level; increased circulating AAT level
Parent terms: is a abnormal circulating aspartate transaminase level; is a increased circulating enzyme level

Genes whose perturbation gives this phenotype (319):
- 1500009L16Rik: 1500009L16Rik<em1(IMPC)Mbp>/1500009L16Rik<em1(IMPC)Mbp>
- 4933428G20Rik: 4933428G20Rik<tm1.1(KOMP)Vlcg>/4933428G20Rik<tm1.1(KOMP)Vlcg>
- Aak1: Aak1<tm1b(EUCOMM)Hmgu>/Aak1<tm1b(EUCOMM)Hmgu>
- Abca16: Abca16<em1(IMPC)J>/Abca16<em1(IMPC)J>
- Abca6: Abca6<tm2b(KOMP)Wtsi>/Abca6<tm2b(KOMP)Wtsi>
- Abcb11: Abcb11<tm1b(EUCOMM)Hmgu>/Abcb11<+>; Abcb11<tm1a(EUCOMM)Hmgu>/Abcb11<tm1a(EUCOMM)Hmgu>
- Abcb4: Abcb4<tm1Bor>/Abcb4<tm1Bor> PMID:11368757; Abcb4<tm1Bor>/Abcb4<tm1Bor> PMID:15930516; Abcb4<tm1Bor>/Abcb4<tm1Bor> PMID:25478810; 1 more
- Abcc2: Abcc2<tm2b(KOMP)Wtsi>/Abcc2<tm2b(KOMP)Wtsi>
- Abcg8: Abcg8<tm1b(KOMP)Wtsi>/Abcg8<tm1b(KOMP)Wtsi>
- Acbd3: Acbd3<tm1b(EUCOMM)Hmgu>/Acbd3<+>
- Adora2a (adenosine A2a receptor): Adora2a<em1(IMPC)H>/Adora2a<em1(IMPC)H>
- Agl (amylo-1,6-glucosidase, 4-alpha-glucanotransferase): Agl<tm1Geno>/Agl<tm1Geno> PMID:25092169; Agl<tm1a(EUCOMM)Wtsi>/Agl<tm1a(EUCOMM)Wtsi> PMID:24613482; Agl<tm1b(EUCOMM)Wtsi>/Agl<tm1b(EUCOMM)Wtsi>
- Aifm3: Aifm3<em1(IMPC)Rbrc>/Aifm3<em1(IMPC)Rbrc>
- Ajap1: Ajap1<tm1b(EUCOMM)Hmgu>/Ajap1<tm1b(EUCOMM)Hmgu>
- Aktip: Aktip<tm1b(EUCOMM)Hmgu>/Aktip<tm1b(EUCOMM)Hmgu>
- Ank1: Ank1<ity16>/Ank1<ity16> PMID:23390527
- Antkmt: Antkmt<tm1.1(KOMP)Vlcg>/Antkmt<tm1.1(KOMP)Vlcg>
- Ap4e1: Ap4e1<tm1b(KOMP)Wtsi>/Ap4e1<tm1b(KOMP)Wtsi>; Ap4e1<em2(IMPC)Mbp>/Ap4e1<em2(IMPC)Mbp>
- Ap4m1: Ap4m1<tm1b(EUCOMM)Wtsi>/Ap4m1<tm1b(EUCOMM)Wtsi>
- Apbb2: Apbb2<tm1.1(KOMP)Vlcg>/Apbb2<+>
- Aqp12: Aqp12<tm1.1(KOMP)Vlcg>/Aqp12<tm1.1(KOMP)Vlcg>
- Arb2a: Arb2a<em2(IMPC)Ccpcz>/Arb2a<em2(IMPC)Ccpcz>
- Arhgap29: Arhgap29<em1(IMPC)J>/Arhgap29<+>
- Arhgef6: Arhgef6<tm2e.1(EUCOMM)Wtsi>/Arhgef6<tm2e.1(EUCOMM)Wtsi>
- Armc2: Armc2<tm1b(EUCOMM)Hmgu>/Armc2<+>
- Asah1: Asah1<tm1.2Geno>/Asah1<tm1.2Geno> PMID:29908121
- Atf4: Atf4<tm1(KOMP)Mbp>/Atf4<+>
- Atp13a3: Atp13a3<em1(IMPC)J>/Atp13a3<em1(IMPC)J>
- Atp5mk: Atp5mk<tm1b(EUCOMM)Wtsi>/Atp5mk<tm1b(EUCOMM)Wtsi>
- Atp8b1: Atp8b1<tm1Nbf>/Atp8b1<tm1Nbf> PMID:14976163; Atp8b1<em1(IMPC)Tcp>/Atp8b1<em1(IMPC)Tcp>
- Atxn3: Atxn3<tm1a(KOMP)Wtsi>/Atxn3<tm1a(KOMP)Wtsi>
- Awat2: Awat2<em1(IMPC)Mbp>/Awat2<em1(IMPC)Mbp>
- Bach2: Bach2<tm1b(EUCOMM)Wtsi>/Bach2<tm1b(EUCOMM)Wtsi>
- Barx2: Barx2<tm1b(EUCOMM)Hmgu>/Barx2<tm1b(EUCOMM)Hmgu>
- Bbs4: Bbs4<Gt1Nk>/Bbs4<Gt1Nk> PMID:16794820
- Bbs5: Bbs5<tm1b(EUCOMM)Wtsi>/Bbs5<tm1b(EUCOMM)Wtsi>
- Bcr: Bcr<tm1Hkp>/Bcr<tm1Hkp> PMID:7889565
- Bltp3b (bridge-like lipid transfer protein family member 3B): Bltp3b<em1(IMPC)J>/Bltp3b<em1(IMPC)J>
- Bmal1: Bmal1<tm1Bra>/Bmal1<tm1Bra> PMID:16944268
- Bmp6: Bmp6<em1(IMPC)Ccpcz>/Bmp6<em1(IMPC)Ccpcz>
- Bpifb1: Bpifb1<tm1b(KOMP)Wtsi>/Bpifb1<tm1b(KOMP)Wtsi>
- Bpnt1: Bpnt1<tm1Yrk>/Bpnt1<tm1Yrk> PMID:23479625
- Bscl2: Bscl2<tm1b(EUCOMM)Hmgu>/Bscl2<tm1b(EUCOMM)Hmgu>
- C1qc: C1qc<em1(IMPC)J>/C1qc<em1(IMPC)J>
- C1qtnf3: C1qtnf3<tm2b(EUCOMM)Wtsi>/C1qtnf3<tm2b(EUCOMM)Wtsi>
- Cabcoco1: Cabcoco1<tm1a(KOMP)Wtsi>/Cabcoco1<tm1a(KOMP)Wtsi>
- Cckar: Cckar<tm1b(EUCOMM)Hmgu>/Cckar<tm1b(EUCOMM)Hmgu>
- Cd300ld: Cd300ld<em1(IMPC)Wtsi>/Cd300ld<em1(IMPC)Wtsi>
- Cd300ld2: Cd300ld2<em1(IMPC)Wtsi>/Cd300ld2<em1(IMPC)Wtsi>
- Cd33: Cd33<tm1Avrk>/Cd33<tm1Avrk> PMID:12773563
- Cdc42: Cdc42<tm1b(EUCOMM)Hmgu>/Cdc42<+>
- Cdc42ep3: Cdc42ep3<em1(IMPC)Mbp>/Cdc42ep3<em1(IMPC)Mbp>
- Cebpa (CCAAT/enhancer binding protein alpha): Cebpa<tm1Timc>/Cebpa<tm1Timc> PMID:20516642
- Ces1d: Ces1d<em1(IMPC)Mbp>/Ces1d<em1(IMPC)Mbp>
- Ces2a: Ces2a<tm1(KOMP)Vlcg>/Ces2a<tm1(KOMP)Vlcg> PMID:37059417
- Chd2: Chd2<tm1b(EUCOMM)Hmgu>/Chd2<tm1b(EUCOMM)Hmgu>
- Chfr: Chfr<tm1a(KOMP)Wtsi>/Chfr<tm1a(KOMP)Wtsi>
- Chrnb2: Chrnb2<tm1b(EUCOMM)Hmgu>/Chrnb2<+>
- Chst2: Chst2<em1(IMPC)Mbp>/Chst2<em1(IMPC)Mbp>
- Cisd2: Cisd2<tm1a(EUCOMM)Wtsi>/Cisd2<tm1a(EUCOMM)Wtsi>
- Clcn1: Clcn1<em1(IMPC)Mbp>/Clcn1<em1(IMPC)Mbp>
- Clec4g: Clec4g<tm1.1Fhe>/Clec4g<tm1.1Fhe> PMID:19632227
- Clpp: Clpp<tm1a(EUCOMM)Wtsi>/Clpp<tm1a(EUCOMM)Wtsi>
- Cog6: Cog6<tm1a(EUCOMM)Wtsi>/Cog6<tm1a(EUCOMM)Wtsi>
- Cox15: Cox15<tm1.1(KOMP)Vlcg>/Cox15<+>
- Cpd: Cpd<em1(IMPC)J>/Cpd<+>
- Cpe: Cpe<tm1b(EUCOMM)Hmgu>/Cpe<tm1b(EUCOMM)Hmgu>
- Csnk1g2: Csnk1g2<tm1b(EUCOMM)Wtsi>/Csnk1g2<tm1b(EUCOMM)Wtsi>
- Ctdspl: Ctdspl<tm1.1(KOMP)Mbp>/Ctdspl<tm1.1(KOMP)Mbp>
- Cth: Cth<tm1Iish>/Cth<tm1Iish> PMID:20566639
- Ctsa: Ctsa<tm2b(EUCOMM)Hmgu>/Ctsa<tm2b(EUCOMM)Hmgu>
- Ctsd: Ctsd<tm1b(EUCOMM)Wtsi>/Ctsd<+>
- Cwc22: Cwc22<em1(IMPC)Mbp>/Cwc22<+>
- Cyb561: Cyb561<tm1b(EUCOMM)Wtsi>/Cyb561<tm1b(EUCOMM)Wtsi>
- Cyp19a1: Cyp19a1<tm1b(EUCOMM)Hmgu>/Cyp19a1<tm1b(EUCOMM)Hmgu>
- Cyp1a: Cyp1a<tm1Dwn>/Cyp1a<tm1Dwn> PMID:17560947
- Cyp1a1: Cyp1a1<tm1.1Dwn>/Cyp1a1<tm1.1Dwn> PMID:19047483; Cyp1a1<tm1.1Dwn>/Cyp1a1<tm1.1Dwn> PMID:17560947; Cyp1a1<tm4.1Dwn>/Cyp1a1<tm4.1Dwn> PMID:19047483
- Cyp27b1: Cyp27b1<tm1b(EUCOMM)Hmgu>/Cyp27b1<tm1b(EUCOMM)Hmgu>
- Cyp2c70: Cyp2c70<em1Sjka>/Cyp2c70<em1Sjka> PMID:35934110
- Cyp4b1: Cyp4b1<tm1b(KOMP)Wtsi>/Cyp4b1<tm1b(KOMP)Wtsi>
- Daam2: Daam2<tm1b(KOMP)Wtsi>/Daam2<tm1b(KOMP)Wtsi>
- Dclk1: Dclk1<tm1a(EUCOMM)Wtsi>/Dclk1<tm1a(EUCOMM)Wtsi>
- Ddit3: Ddit3<tm1.1(KOMP)Vlcg>/Ddit3<tm1.1(KOMP)Vlcg>
- Dgat2l6: Dgat2l6<tm1b(KOMP)Wtsi>/Dgat2l6<tm1b(KOMP)Wtsi>
- Dguok: Dguok<tm1.1Anka>/Dguok<tm1.1Anka> PMID:31127938
- Dmd: Dmd<em1(IMPC)Hmgu>/Dmd<em1(IMPC)Hmgu>; Dmd<em1(IMPC)Hmgu>/Y; Dmd<em1Wehi>/Y PMID:38602028
- Dnajb14: Dnajb14<em1(IMPC)Hmgu>/Dnajb14<+>
- Dnase1l2: Dnase1l2<tm1.1(KOMP)Wtsi>/Dnase1l2<tm1.1(KOMP)Wtsi>
- Dner: Dner<tm3b(EUCOMM)Hmgu>/Dner<tm3b(EUCOMM)Hmgu>
- Dnm1l: Dnm1l<Py>/Dnm1l<+> PMID:20585624
- Dse: Dse<tm1b(EUCOMM)Hmgu>/Dse<+>
- Dusp11: Dusp11<tm1b(EUCOMM)Wtsi>/Dusp11<tm1b(EUCOMM)Wtsi>
- Dym: Dym<em1(IMPC)Tcp>/Dym<em1(IMPC)Tcp>
- Eea1: Eea1<tm1b(EUCOMM)Hmgu>/Eea1<tm1b(EUCOMM)Hmgu>
- Eif4g1 (eukaryotic translation initiation factor 4, gamma 1): Eif4g1<em1(IMPC)Hmgu>/Eif4g1<+>
- Elp6: Elp6<em1(IMPC)J>/Elp6<+>
- Epb41: Epb41<tm1Cnby>/Epb41<tm1Cnby> PMID:9927493
- Epb41l1: Epb41l1<tm1b(EUCOMM)Wtsi>/Epb41l1<tm1b(EUCOMM)Wtsi>
- Epg5: Epg5<em1(IMPC)H>/Epg5<em1(IMPC)H>
- Eps8l2: Eps8l2<tm1b(EUCOMM)Wtsi>/Eps8l2<tm1b(EUCOMM)Wtsi>
- Fah: Fah<tm1Mgo>/Fah<tm1Mgo> PMID:7545495
- Fam163a: Fam163a<tm2b(KOMP)Wtsi>/Fam163a<tm2b(KOMP)Wtsi>
- Fam199x: Fam199x<em1(IMPC)Mbp>/Fam199x<em1(IMPC)Mbp>
- Fam3a: Fam3a<em1Cya>/Fam3a<em1Cya> PMID:28562339
- Fars2: Fars2<em1(IMPC)J>/Fars2<+>
- Fcrl2: Fcrl2<em1(IMPC)H>/Fcrl2<em1(IMPC)H>
- Ffar2 (free fatty acid receptor 2): Ffar2<tm1b(EUCOMM)Hmgu>/Ffar2<tm1b(EUCOMM)Hmgu>
- Fhip2b: Fhip2b<em1Wwan>/Fhip2b<em1Wwan> PMID:32289885
- Fyttd1: Fyttd1<em1(IMPC)J>/Fyttd1<em1(IMPC)J>
- G2e3: G2e3<em1(IMPC)Tcp>/G2e3<em1(IMPC)Tcp>
- Gatm: Gatm<tm1b(KOMP)Wtsi>/Gatm<tm1b(KOMP)Wtsi>
- Gba1: Gba1<tm1Rlp>/Gba1<tm1Rlp> PMID:11994410
- Ghrhr: Ghrhr<tm1.1(KOMP)Vlcg>/Ghrhr<+>
- Glmp: Glmp<Gt(P084H04)Wrst>/Glmp<Gt(P084H04)Wrst> PMID:24487409
- Glrb: Glrb<em1(IMPC)Tcp>/Glrb<+>
- Gm1043 (predicted gene 1043): Gm1043<em1(IMPC)Wtsi>/Gm1043<em1(IMPC)Wtsi>
- Gm26330: Gm26330<em1Liuq>/Gm26330<em1Liuq> PMID:37329887
- Gm5127: Gm5127<em1(IMPC)J>/Gm5127<em1(IMPC)J>
- Golga3: Golga3<tm1b(EUCOMM)Hmgu>/Golga3<tm1b(EUCOMM)Hmgu>
- Gpat3: Gpat3<tm1Reg>/Gpat3<tm1Reg> PMID:24714397
- Gpr22: Gpr22<tm1b(KOMP)Wtsi>/Gpr22<tm1b(KOMP)Wtsi>
- Gramd1c: Gramd1c<tm1b(KOMP)Wtsi>/Gramd1c<tm1b(KOMP)Wtsi>
- Grtp1: Grtp1<tm1b(EUCOMM)Hmgu>/Grtp1<tm1b(EUCOMM)Hmgu>
- Gsta4: Gsta4<tm1Pzim>/Gsta4<tm1Pzim> PMID:14761685
- H1f10 (H1.10 linker histone): H1f10<tm1.1(KOMP)Vlcg>/H1f10<+>
- H1f8: H1f8<tm1b(KOMP)Wtsi>/H1f8<tm1b(KOMP)Wtsi>
- Hddc3: Hddc3<tm1.1(KOMP)Vlcg>/Hddc3<tm1.1(KOMP)Vlcg>
- Heph: Heph<em1(IMPC)Ccpcz>/Heph<em1(IMPC)Ccpcz>
- Hexb: Hexb<tm1b(EUCOMM)Hmgu>/Hexb<tm1b(EUCOMM)Hmgu>
- Hivep1: Hivep1<tm1(KOMP)Mbp>/Hivep1<+>
- Hnf1a: Hnf1a<tm1Mya>/Hnf1a<tm1Mya> PMID:8598044; Hnf1a<tm2Mya>/Hnf1a<tm2Mya> PMID:8598044
- Hnrnpd: Hnrnpd<tm1Rjsc>/Hnrnpd<tm1Rjsc> PMID:17085481
- Hook3: Hook3<tm1b(NCOM)Mfgc>/Hook3<tm1b(NCOM)Mfgc>
- Hpcal1: Hpcal1<em1Ylzg>/Hpcal1<em1Ylzg> PMID:36438486
- Hs3st3a1: Hs3st3a1<tm1(KOMP)Vlcg>/Hs3st3a1<tm1(KOMP)Vlcg>
- Il20ra: Il20ra<tm1.1(KOMP)Vlcg>/Il20ra<tm1.1(KOMP)Vlcg>
- Il22 (interleukin 22): Il22<tm1Flv>/Il22<tm1Flv> PMID:17919941
- Il2ra: Il2ra<tm1b(EUCOMM)Wtsi>/Il2ra<tm1b(EUCOMM)Wtsi>
- Il6ra: Il6ra<tm1.2Jcbr>/Il6ra<tm1.2Jcbr> PMID:23954788
- Inhbb: Inhbb<tm1Grid>/Inhbb<tm1Grid> PMID:7947320
- Iqgap2: Iqgap2<tm1Vs>/Iqgap2<tm1Vs> PMID:18180285
- Irf6: Irf6<em1(IMPC)Wtsi>/Irf6<em1(IMPC)Wtsi>
- Irgm1: Irgm1<em1(IMPC)Wtsi>/Irgm1<em1(IMPC)Wtsi>
- Itch: Itch<tm1b(EUCOMM)Hmgu>/Itch<tm1b(EUCOMM)Hmgu>
- Itgal: Itgal<em1(IMPC)H>/Itgal<em1(IMPC)H>
- Jag1: Jag1<Ndr>/Jag1<Ndr> PMID:29162437
- Kbtbd2: Kbtbd2<m1Btlr>/Kbtbd2<m1Btlr> PMID:27708159
- Kbtbd8 (kelch repeat and BTB (POZ) domain containing 8): Kbtbd8<em1(IMPC)Tcp>/Kbtbd8<em1(IMPC)Tcp>
- Kcnab3: Kcnab3<tm1.1(KOMP)Vlcg>/Kcnab3<tm1.1(KOMP)Vlcg>
- Kcng4: Kcng4<tm1.1(KOMP)Vlcg>/Kcng4<tm1.1(KOMP)Vlcg>
- Klf7: Klf7<tm1b(EUCOMM)Hmgu>/Klf7<+>
- Kpna1: Kpna1<tm1.2Yyo>/Kpna1<tm1.2Yyo> PMID:21371262
- Lepr: Lepr<tm1b(EUCOMM)Wtsi>/Lepr<tm1b(EUCOMM)Wtsi>
- Lif: Lif<tm1Stw>/Lif<tm1Stw> PMID:15702085
- Lmna: Lmna<em1Fenz>/Lmna<+> PMID:36583724
- Lrig3: Lrig3<em1(IMPC)Ccpcz>/Lrig3<em1(IMPC)Ccpcz>
- Lrp6: Lrp6<tm1Arma>/Lrp6<tm1Arma> PMID:24506864
- Lrrk1 (leucine-rich repeat kinase 1): Lrrk1<tm1b(KOMP)Wtsi>/Lrrk1<tm1b(KOMP)Wtsi>
- Lum: Lum<tm1.1(KOMP)Vlcg>/Lum<+>
- Ly86 (lymphocyte antigen 86): Ly86<tm1a(KOMP)Wtsi>/Ly86<+>
- Lyar: Lyar<em1(IMPC)J>/Lyar<em1(IMPC)J>
- Lyn: Lyn<tm1b(EUCOMM)Hmgu>/Lyn<tm1b(EUCOMM)Hmgu>
- Lyz3: Lyz3<tm1(KOMP)Vlcg>/Lyz3<tm1(KOMP)Vlcg>
- Man2a1: Man2a1<em1(IMPC)Hmgu>/Man2a1<em1(IMPC)Hmgu>
- Marchf6: Marchf6<tm1b(EUCOMM)Hmgu>/Marchf6<tm1b(EUCOMM)Hmgu>
- Mc4r (melanocortin 4 receptor): Mc4r<tm1Matsu>/Mc4r<tm1Matsu> PMID:31990961
- Mcidas: Mcidas<em2(IMPC)Tcp>/Mcidas<em2(IMPC)Tcp>
- Mei4: Mei4<em1(IMPC)Mbp>/Mei4<em1(IMPC)Mbp>
- Mfsd1: Mfsd1<tm1a(KOMP)Wtsi>/Mfsd1<tm1a(KOMP)Wtsi> PMID:31661432; Mfsd1<em1(IMPC)Tcp>/Mfsd1<em1(IMPC)Tcp>
- Mfsd8: Mfsd8<tm1b(EUCOMM)Hmgu>/Mfsd8<tm1b(EUCOMM)Hmgu>
- Mipol1: Mipol1<tm1b(EUCOMM)Hmgu>/Mipol1<tm1b(EUCOMM)Hmgu>
- Mir149: Mir149<em1Ydw>/Mir149<em1Ydw> PMID:29029439
- Mkrn2: Mkrn2<tm1b(KOMP)Wtsi>/Mkrn2<tm1b(KOMP)Wtsi>
- Mlh1: Mlh1<tm1b(EUCOMM)Hmgu>/Mlh1<tm1b(EUCOMM)Hmgu>
- Mmaa: Mmaa<em1(IMPC)J>/Mmaa<em1(IMPC)J>
- Mmd: Mmd<em1(IMPC)Hmgu>/Mmd<em1(IMPC)Hmgu>
- Morc3: Morc3<tm1b(EUCOMM)Hmgu>/Morc3<+>
- mpc131H: mpc131H/mpc131H PMID:27534441
- mpc134H: mpc134H/mpc134H PMID:27534441
- Mpv17: Mpv17/Mpv17 PMID:18818194
- Mtf1: Mtf1<tm1b(KOMP)Wtsi>/Mtf1<+>
- Nav2: Nav2<em1(IMPC)Tcp>/Nav2<em1(IMPC)Tcp>
- Ncapd3: Ncapd3<em1(IMPC)J>/Ncapd3<+>
- Nck1: Nck1<tm1b(EUCOMM)Wtsi>/Nck1<tm1b(EUCOMM)Wtsi>
- Nfe2l2: Nfe2l2<em1(IMPC)Ccpcz>/Nfe2l2<em1(IMPC)Ccpcz>
- Nhlh2: Nhlh2<tm1b(KOMP)Mbp>/Nhlh2<tm1b(KOMP)Mbp>
- Noc4l: Noc4l<em1(IMPC)J>/Noc4l<+>
- Nr0b2: Nr0b2<tm1Rus>/Nr0b2<tm1Rus> PMID:12062084
- Nr1h3: Nr1h3<tm1Djm>/Nr1h3<tm1Djm> PMID:9630215
- Nr1h4: Nr1h4<tm1Gonz>/Nr1h4<tm1Gonz> PMID:18820241; Nr1h4<tm1Gonz>/Nr1h4<tm1Gonz> PMID:17283114
- Nrxn1: Nrxn1<tm1b(KOMP)Wtsi>/Nrxn1<tm1b(KOMP)Wtsi>
- Ociad2: Ociad2<em1(IMPC)Tcp>/Ociad2<em1(IMPC)Tcp>
- Oma1: Oma1<tm1Otin>/Oma1<tm1Otin> PMID:22433842
- Orm2: Orm2<em1Bcgen>/Orm2<em1Bcgen> PMID:36050503
- Otop1: Otop1<em1(IMPC)Ccpcz>/Otop1<em1(IMPC)Ccpcz>
- P2ry14: P2ry14<em1(IMPC)H>/P2ry14<em1(IMPC)H>
- Paox: Paox<tm1.1(KOMP)Wtsi>/Paox<tm1.1(KOMP)Wtsi>
- Papola: Papola<em1(IMPC)J>/Papola<+>
- Patj: Patj<em1(IMPC)J>/Patj<em1(IMPC)J>
- Pcdh9: Pcdh9<tm1.1(KOMP)Vlcg>/Pcdh9<+>
- Pdia4: Pdia4<tm1b(EUCOMM)Wtsi>/Pdia4<tm1b(EUCOMM)Wtsi>
- Pdzd8: Pdzd8<tm1b(EUCOMM)Wtsi>/Pdzd8<tm1b(EUCOMM)Wtsi>
- Pepd: Pepd<tm1b(KOMP)Wtsi>/Pepd<tm1b(KOMP)Wtsi>
- Phip: Phip<em1(IMPC)Tcp>/Phip<+>
- Phkb: Phkb<em1(IMPC)J>/Phkb<em1(IMPC)J>
- Pi4k2a: Pi4k2a<Gt(AK0094)Wtsi>/Pi4k2a<Gt(AK0094)Wtsi> PMID:19581584
- Pip4k2c: Pip4k2c<tm1b(KOMP)Wtsi>/Pip4k2c<tm1b(KOMP)Wtsi> PMID:27313209
- Pitpna (phosphatidylinositol transfer protein, alpha): Pitpna<tm1Vab>/Pitpna<tm1Vab> PMID:12788952; Pitpna<Gt(OST1152)Lex>/Pitpna<Gt(OST1152)Lex> PMID:12788952
- Pkig: Pkig<tm1b(EUCOMM)Hmgu>/Pkig<tm1b(EUCOMM)Hmgu>
- Plag1: Plag1<em1(IMPC)Hmgu>/Plag1<em1(IMPC)Hmgu>
- Plekhm1: Plekhm1<tm1b(EUCOMM)Hmgu>/Plekhm1<tm1b(EUCOMM)Hmgu>
- Polr1d: Polr1d<em1(IMPC)J>/Polr1d<+>
- Pon3: Pon3<tm1Dmsh>/Pon3<tm1Dmsh> PMID:25477283
- Pparg: Pparg<tm1Auw>/Pparg<tm1Auw> PMID:14603033
- Ppp1r9b: Ppp1r9b<tm1.1(KOMP)Vlcg>/Ppp1r9b<tm1.1(KOMP)Vlcg>
- Prf1: Prf1<tm1Sdz>/Prf1<tm1Sdz> PMID:23160464
- Prkaa2: Prkaa2<tm1b(EUCOMM)Hmgu>/Prkaa2<tm1b(EUCOMM)Hmgu>
- Prkcz: Prkcz<tm1a(EUCOMM)Wtsi>/Prkcz<tm1a(EUCOMM)Wtsi>
- Prkd3: Prkd3<tm1b(EUCOMM)Wtsi>/Prkd3<+>
- Prl7b1: Prl7b1<tm1.1(KOMP)Vlcg>/Prl7b1<tm1.1(KOMP)Vlcg>
- Prom2: Prom2<tm1.1(KOMP)Vlcg>/Prom2<+>
- Pygl: Pygl<tm1a(KOMP)Wtsi>/Pygl<tm1a(KOMP)Wtsi> PMID:31701076
- Pygm: Pygm<em1(IMPC)J>/Pygm<em1(IMPC)J>
- Rab23: Rab23<tm1b(EUCOMM)Wtsi>/Rab23<+>
- Rab27a: Rab27a<ash>/Rab27a<ash> PMID:23160464
- Rab33b: Rab33b<em1(IMPC)J>/Rab33b<em1(IMPC)J>
- Rab39b: Rab39b<em1(IMPC)Tcp>/Rab39b<em1(IMPC)Tcp>
- Ralgps1: Ralgps1<em1(IMPC)J>/Ralgps1<em1(IMPC)J>
- Rdx: Rdx<tm1Sts>/Rdx<tm1Sts> PMID:12068294
- Rec8: Rec8<tm1b(KOMP)Wtsi>/Rec8<tm1b(KOMP)Wtsi>
- Retreg3: Retreg3<tm2b(EUCOMM)Wtsi>/Retreg3<tm2b(EUCOMM)Wtsi>
- Rhbdd3: Rhbdd3<tm1Caox>/Rhbdd3<tm1Caox> PMID:23610400
- Rhbdl1: Rhbdl1<tm1.1(KOMP)Vlcg>/Rhbdl1<+>
- Riok2: Riok2<tm1b(KOMP)Wtsi>/Riok2<+>
- Rit1: Rit1<tm1.1Tumg>/Rit1<+> PMID:30898653; Rit1<em1(IMPC)Mbp>/Rit1<em1(IMPC)Mbp>
- Rnf10 (ring finger protein 10): Rnf10<em1(IMPC)Mbp>/Rnf10<em1(IMPC)Mbp>
- Rnf168: Rnf168<tm2b(EUCOMM)Hmgu>/Rnf168<tm2b(EUCOMM)Hmgu>
- Rnf208: Rnf208<em1(IMPC)Ccpcz>/Rnf208<em1(IMPC)Ccpcz>
- Rps26: Rps26<tm2b(EUCOMM)Hmgu>/Rps26<tm2b(EUCOMM)Hmgu>
- Rxfp2 (relaxin/insulin-like family peptide receptor 2): Rxfp2<tm1b(EUCOMM)Wtsi>/Rxfp2<tm1b(EUCOMM)Wtsi>
- S100a14 (S100 calcium binding protein A14): S100a14<tm1b(EUCOMM)Hmgu>/S100a14<+>
- Sack1d (scaffolding CK1 anchoring protein D): Fam83d<em1(IMPC)Ccpcz>/Fam83d<em1(IMPC)Ccpcz>
- Satb1: Satb1<tm1b(EUCOMM)Hmgu>/Satb1<+>
- Sec31a: Sec31a<em3(IMPC)H>/Sec31a<+>
- Septin14: Septin14<em1(IMPC)Tcp>/Septin14<em1(IMPC)Tcp>
- Setd4: Setd4<tm1a(KOMP)Wtsi>/Setd4<tm1a(KOMP)Wtsi>
- Setd6: Setd6<tm1.1(KOMP)Mbp>/Setd6<tm1.1(KOMP)Mbp>
- Sfr1: Sfr1<em1(IMPC)Mbp>/Sfr1<+>
- Sgta: Sgta<tm1b(KOMP)Mbp>/Sgta<tm1b(KOMP)Mbp>
- Sh3bp2: Sh3bp2<tm1b(KOMP)Wtsi>/Sh3bp2<tm1b(KOMP)Wtsi>
- Sh3gl2: Sh3gl2<tm1b(EUCOMM)Wtsi>/Sh3gl2<tm1b(EUCOMM)Wtsi>
- Sidt2: Sidt2<tm1.1Hzha>/Sidt2<tm1.1Hzha> PMID:27233614; Sidt2<em1(IMPC)Wtsi>/Sidt2<em1(IMPC)Wtsi>
- Slbp: Slbp<tm1.1(KOMP)Vlcg>/Slbp<+>
- Slc29a3 (solute carrier family 29 (nucleoside transporters), member 3): Slc29a3<em1(IMPC)Wtsi>/Slc29a3<em1(IMPC)Wtsi>
- Slc30a8: Slc30a8<tm1a(KOMP)Wtsi>/Slc30a8<tm1a(KOMP)Wtsi>
- Slc46a1 (solute carrier family 46, member 1): Slc46a1<tm1b(KOMP)Mbp>/Slc46a1<+>
- Slc5a10: Slc5a10<tm1Csk>/Slc5a10<tm1Csk> PMID:23451068
- Slco3a1: Slco3a1<em1Smoc>/Slco3a1<em1Smoc> PMID:30063921
- Slitrk1 (SLIT and NTRK-like family, member 1): Slitrk1<tm1.1(KOMP)Vlcg>/Slitrk1<tm1.1(KOMP)Vlcg>
- Smarca2 (SWI/SNF related BAF chromatin remodeling complex subunit ATPase 2): Smarca2<em1(IMPC)J>/Smarca2<em1(IMPC)J>
- Sod2: Sod2<tm1Cje>/Sod2<tm1Cje> PMID:11677043
- Spmip9: Spmip9<tm1.1(KOMP)Vlcg>/Spmip9<tm1.1(KOMP)Vlcg>
- Spop (speckle-type BTB/POZ protein): Spop<tm1b(KOMP)Wtsi>/Spop<+>
- Spred1: Spred1<em1(IMPC)Ccpcz>/Spred1<em1(IMPC)Ccpcz>
- Sqstm1: Sqstm1<em1Kmts>/Sqstm1<+> PMID:37306101
- Srp9: Srp9<tm1.1(KOMP)Vlcg>/Srp9<+>
- Srxn1: Srxn1<tm1Mtol>/Srxn1<tm1Mtol> PMID:21083423
- Stim1: Stim1<tm3Ics>/Stim1<+> PMID:30576443
- Stk3: Stk3<em1(IMPC)H>/Stk3<em1(IMPC)H>
- Stoml2: Stoml2<tm1(KOMP)Vlcg>/Stoml2<tm1(KOMP)Vlcg>
- Stx11 (syntaxin 11): Stx11<tm1.2Ics>/Stx11<tm1.2Ics> PMID:23160464
- Susd6: Susd6<tm1b(KOMP)Wtsi>/Susd6<tm1b(KOMP)Wtsi>
- Taf6: Taf6<tm1b(EUCOMM)Hmgu>/Taf6<+>
- Tanc1: Tanc1<em1(IMPC)Tcp>/Tanc1<em1(IMPC)Tcp>
- Tbc1d22a: Tbc1d22a<tm1b(KOMP)Wtsi>/Tbc1d22a<tm1b(KOMP)Wtsi>
- Tcf20: Tcf20<em1(IMPC)Wtsi>/Tcf20<em1(IMPC)Wtsi>
- Tex261 (testis expressed gene 261): Tex261<tm1b(EUCOMM)Wtsi>/Tex261<tm1b(EUCOMM)Wtsi>
- Tigd3: Tigd3<em1(IMPC)J>/Tigd3<em1(IMPC)J>
- Tm6sf2: Tm6sf2<tm1b(KOMP)Wtsi>/Tm6sf2<tm1b(KOMP)Wtsi>
- Tmem108: Tmem108<tm1b(EUCOMM)Wtsi>/Tmem108<tm1b(EUCOMM)Wtsi>
- Tmem11: Tmem11<em1(IMPC)Tcp>/Tmem11<em1(IMPC)Tcp>
- Tmem175: Tmem175<tm1b(KOMP)Wtsi>/Tmem175<tm1b(KOMP)Wtsi>
- Tmem237: Tmem237<tm1b(EUCOMM)Hmgu>/Tmem237<+>
- Tnfrsf1a: Tnfrsf1a<em1(IMPC)Ccpcz>/Tnfrsf1a<em1(IMPC)Ccpcz>
- Tnip1 (TNFAIP3 interacting protein 1): Tnip1<tm1b(EUCOMM)Hmgu>/Tnip1<tm1b(EUCOMM)Hmgu>
- Tnks: Tnks<em1(IMPC)Hmgu>/Tnks<em1(IMPC)Hmgu>
- Tomm6: Tomm6<tm1a(KOMP)Wtsi>/Tomm6<+>
- Top2a: Top2a<em2(IMPC)Tcp>/Top2a<+>
- Tpo: Tpo<em1(IMPC)H>/Tpo<em1(IMPC)H>
- Trmo (tRNA methyltransferase O): Trmo<tm1a(EUCOMM)Wtsi>/Trmo<tm1a(EUCOMM)Wtsi>
- Trp53bp2: Trp53bp2<tm1b(EUCOMM)Hmgu>/Trp53bp2<+>
- Trub1: Trub1<tm1b(EUCOMM)Hmgu>/Trub1<tm1b(EUCOMM)Hmgu>
- Tulp3: Tulp3<tm1b(EUCOMM)Hmgu>/Tulp3<+>
- Tysnd1: Tysnd1<tm1.1Arte>/Tysnd1<tm1.1Arte> PMID:23459139
- Uaca: Uaca<tm1Kiy>/Uaca<tm1Kiy> PMID:19637241
- Ubqln4: Ubqln4<em1(IMPC)Mbp>/Ubqln4<em1(IMPC)Mbp>
- Unc93b1: Unc93b1<tm1.1Kmiy>/Unc93b1<tm1.1Kmiy> PMID:21683627
- Urm1 (ubiquitin related modifier 1): Urm1<em1(IMPC)J>/Urm1<+>
- Usp54: Usp54<tm1b(KOMP)Wtsi>/Usp54<tm1b(KOMP)Wtsi>
- Vcf1: Vcf1<tm2a(EUCOMM)Wtsi>/Vcf1<tm2a(EUCOMM)Wtsi>
- Vgf: Vgf<em1(IMPC)H>/Vgf<em1(IMPC)H>
- Vps13c: Vps13c<tm1b(EUCOMM)Hmgu>/Vps13c<tm1b(EUCOMM)Hmgu>
- Vrk1: Vrk1<em1(IMPC)Mbp>/Vrk1<+>
- Vsig4: Vsig4<tm1b(EUCOMM)Hmgu>/Y
- Wdhd1: Wdhd1<em1(IMPC)Rbrc>/Wdhd1<+>
- Wdr27: Wdr27<em1(IMPC)Ccpcz>/Wdr27<em1(IMPC)Ccpcz>
- Wdr45: Wdr45<em1Wrst>/Wdr45<em1Wrst> PMID:34043061; Wdr45<em1Wrst>/Y PMID:34043061
- Wnt3a (WNT family member 3A): Wnt3a<em1(IMPC)Ccpcz>/Wnt3a<+>
- Xk: Xk<tm1b(KOMP)Mbp>/Xk<tm1b(KOMP)Mbp>
- Yod1: Yod1<tm1bNarl>/Yod1<tm1bNarl>
- Zbtb20: Zbtb20<tm1.1Wpjz>/Zbtb20<tm1.1Wpjz> PMID:19273596
- Zbtb43: Zbtb43<tm1b(KOMP)Mbp>/Zbtb43<tm1b(KOMP)Mbp>
- Zdhhc13: Zdhhc13<skc4>/Zdhhc13<skc4> PMID:20548961
- Zfp280d (zinc finger protein 280D): Zfp280d<em1(IMPC)Hmgu>/Zfp280d<em1(IMPC)Hmgu>
- Zgrf1: Zgrf1<em1(IMPC)J>/Zgrf1<em1(IMPC)J>
- Zhx3: Zhx3<tm1.1(KOMP)Vlcg>/Zhx3<tm1.1(KOMP)Vlcg>
- Zmat5: Zmat5<em1(IMPC)Hmgu>/Zmat5<+>
- Zmpste24: Zmpste24<tm1Otin>/Zmpste24<tm1Otin> PMID:11923874
- Zzef1: Zzef1<tm2.1(KOMP)Vlcg>/Zzef1<tm2.1(KOMP)Vlcg>
